PLAG1 (PLAG1 zinc finger)
Homo sapiens, ChIP-Atlas target genes

Method: ChIP-seq peaks within 1 kb of the transcription start site, averaged over public experiments; at most 1,000 genes are listed

Genes ranked by mean peak score (1000):
WASHC2C, AMDHD2, LAMP1, SIRT1, MARCHF8, GET4, MCOLN1, BAX, GIGYF1, MTHFR, CLCN6, FAF1, ATP6V0D1, WASHC2A, RCBTB1, ZBTB40, CUTA, SLC35B2, TRPM7, RAD9A, TRMO, VPS50, HEPACAM2, IGF2R, AP5Z1,
ACTN2, UBE2Q1, SYNRG, PRKAR2B, NAGPA, HSDL1, DNAAF1, HEXA, CC2D1B, PDCD6IP, PTPDC1, RPUSD4, SIRAL1, NR1D2, NKIRAS1, SLC25A51, TBC1D30, GNS, SPPL3, KLHL12, NEU1, RRAGC, ANKRD12, ADPGK, SUMF1,
PTP4A3, EIF4G1, YES1, SNAP29, PI4KA, AFF4, ATP6V0B, HPS5, GTF2H1, ZC3H18, KAT5, SPNS1, DCK, SGO1, LMNB1, CLCN7, GNPDA1, UBN1, GLYR1, ZNF318, DYRK1A, SLC35A5, ATG3, PLD3, C19orf47,
BLOC1S1, TMEM116, MICOS13, HSD11B1L, ERP29, STMN1, DHDDS, NINJ2, RMND1, DCPH1, VPS8, PLCG2, SOCS2, ACBD6, ARHGAP12, SLC25A13, SET, MFHAS1, CREBRF, MIEN1, KDM4C, TRAPPC2L, GALNS, YPEL5, RHEB,
MFSD1, KAT6A, GAA, CDK4, CPEB1, MTDH, ORAI2, SLC37A3, THAP5, DNAJB9, SLC4A2, TUBB, FAM174C, CCDC91, RETREG2, CNPPD1, PHC2, MCM7, AP4M1, MLX, HOXC13, ZZZ3, GTPBP6, OGDHL, LRRC37A3,
PRRC2C, ARAP1, G6PC3, SBNO1, DNPH1, INSIG1, CTSD, DPP7, TRAPPC8, YAF2, MAPRE1, MRPS18C, HELQ, CEP162, LRRC37B, SLC38A7, RAB3IL1, ZNF292, YTHDF1, VPS26A, TSR3, SLC16A1, GNPTG, ATP6V0E1, COLEC11,
FNIP1, NEURL2, CTSA, WDR62, THAP8, HINFP, EGLN2, DYRK1B, EIF3B, SLC25A33, ATP6V1C1, RUSC1, RAB29, ARL2, NUP188, DOLK, FBXL5, KIAA0513, RAD23A, CLN6, NPTN, ASPSCR1, ZNF507, CDK7, MYL12A,
MTCH1, ZNF524, FIZ1, SLC36A1, TMEM185B, CACUL1, SFXN2, SEPTIN2, HDLBP, ARL3, HCFC2, GLT8D2, VPS26C, ATP6V1H, RASA4B, CYBRD1, SLC60A2, TTC3, PIGP, PHF3, ATP6V1G1, RAB3GAP2, TMC6, EIF5A2, NOL8,
CENPP, COPRS, COMMD8, PHKA2, VGF, HDAC1, XKR9, LACTB2, VAPA, SUB1, PRDX6, REPIN1, CTSB, RAD50, PGAP6, BSG, MED13, QKI, SETMAR, SERF2, RNMT, MIMS1, PDP1, RAB24, PRELID1,
RNF227, DOHH, UBE2B, SLC16A13, CDKL3, CD164, TUBA1C, NTMT1, EHMT2, C2, GNA13, YBX1, WWP2, CORO7-PAM16, CORO7, CANX, VPS37C, TMEM131, CCDC88C, UVRAG, PMS2, AIMP2, GEMIN7, MEGF9, PPFIA4,
UBXN1, TMEM181, HAGH, FAHD1, BRD2, WDR81, CCDC9, ALDH4A1, TOM1, PANK3, EIF4H, RCAN1, SCYL1, GALT, TBC1D5, ILF3, GALNT2, HNRNPM, PTPRS, MYDGF, TGFBRAP1, WASHC4, CSTB, GIPC1, ARFGEF2,
PPP2R5A, RIMOC1, NPL, WDR6, SPRING1, RNFT2, MATCAP2, ANLN, RAB21, ANGEL1, BMP2K, PRPF3, CYTH3, DNAJB2, SC5D, PHF19, CUL5, TBK1, KDM6A, BPTF, LNPK, NAA60, RPL13A, HOXB7, TRIM37,
EPC1, NFX1, SGTA, NNT, WDR4, PPFIBP2, ZNF775, SUMO3, OSGEP, APEX1, THNSL1, TEF, HMGCL, ANXA6, SOCS5, COA7, ZBTB25, ZBTB1, TBC1D17, AKT1S1, RHEBL1, PICALM, DFFA, SLC25A38, SPOCD1,
SCAPER, CDV3, PRMT3, CMTR2, TRIP6, UCP2, TSC2, NTHL1, EIF1B, GK, CLN3, UBAP2L, LTAP1, QTRT1, YPEL1, PIP4P1, HOXC9, FAM168B, RAB31, SPAG9, SNN, RNF146, PIAS4, GPSM2, RCCD1,
ATXN3, SNX8, DLX2, SNRNP48, SLC35F6, STX4, ARMC9, TMEM192, SGMS1, OTUD3, NMNAT3, OSBPL8, CERS6, USP14, C19orf48P, NCKAP1, SLC25A6, DCTN4, MED13L, ZC3H4, SCAMP3, SNX2, PCOTH, MIPEP, GBX2,
ATP6V1E1, RASA4, DVL2, HSF2, MTSS2, SLC26A2, PLIN2, IP6K1, ATP6V0E2, CMIP, SDF4, CEBPA, B3GALT6, WASHC5, SAE1, NSMCE2, PLBD2, PACC1, BROX, AIDA, ADK, PKN2, SENP8, MYO9A, CAPN7,
SPATA9, RHOBTB3, KIDINS220, BCR, MAPK1, SRM, MTCH2, ZNF789, HPS1, LPIN2, CFL2, SNX30, PC, RABEP1, OSTM1, TMEM273, MCUR1, NET1, CCNG2, PGCKA1, ST6GALNAC3, SCPEP1, USP9X, SEPTIN6, CHAF1A,
AATF, C10orf53, VPS11, TNPO2, NAPA, CD63, ATP2B1, SLC61A1, NCOA6, UQCC6, ZFP91, ZC3H11A, GSPT1, TMEM258, FEN1, RMC1, BIRC7, TTLL11, FUBP3, TEX10, ATXN2, LOC101928764, PIP5K1A, PGPEP1, GPRASP3,
ZBTB24, NME2, CCDC125, RIDA, POP1, SLC35D4, LAMTOR1, POLR3E, USP31, GYG1, CCAR2, RBBP6, TIMM13, SRBD1, HBP1, SRD5A1, DHRS12, ODAD1, NRBF2, RITA1, DDX54, STT3B, ZNF280A, VPS35, APC,
HDAC4, PTDSS1, MTERF3, GGA2, RARA, NRAS, ATOSA, ZNF771, AKAP10, FDX2, PPP1R13B, XPO1, VPS37B, PIP4K2C, RPL23, SMYD4, RPA1, KLF6, NAGLU, CPNE5, TRIM11, TRIM44, PHF20, MCRIP1, KANSL1L,
TBCE, OTUD1, LRRC8D, HNRNPD, ZNF367, FLAD1, GABARAP, URI1, SH3BP5L, DNAJC16, TAF6L, PYCR2, PEPD, PDPR, PKN1, ATP13A3, ZMYM6, LMLN, DRC9, DIP2B, STRBP, ATIC, ZNF84, RIPOR3, MINDY2,
NATD1, HNRNPF, TNFAIP3, THRAP3, SLC39A1, CREB3L4, FBXL2, AKR1A1, MRPL36, EFEMP2, NUDT9, ALG1, TRMT2A, RANBP1, AGTRAP, DUSP1, U2SURP, MTM1, CAD, RREB1, BEX4, C7orf25, ATF1, VPS33A, DIAPH1,
PLA2G6, KHSRP, EIF4E, U2AF2, PET117, KAT14, FGFRL1, MPV17, HDGFL2, CCDC32, FLCN, OGDH, CAPZA2, ARHGEF16, TIPE1, MXRA8, C15orf61, WDR77, ATP5PB, UNC79, BTBD7, TOP3A, SMCR8, DDX49, COPE,
KPNA3, DEPDC1, ODC1, PHRF1, SLC33A1, RPP25, BAIAP2L1, VEZF1, MAFG, LUC7L2, FMC1-LUC7L2, FMC1, ZFTRAF1, UQCC2, PHC3, ZBTB47, MAX, SHC2, VARS1, UBFD1, KIFC2, EARS2, NAA40, TAF9, RAD17,
AK6, RNF220, IPO13, SNRPE, NARF, MORC2, NUTM2E, FOXRED2, MED28, KDM4B, MNX1, TP53INP1, ARMCX3, PCBP1, MAPK8, TEN1, HSPA9, ACOX1, KHK, TMED1, SNX16, RPS23, MAPK3, ATP6AP1L, TXLNA,
UTP18, MBTD1, LONP1, CATSPERD, COMMD4, URB2, TAF5L, PPT1, ESRRA, ZNF316, HNRNPDL, ENOPH1, CBX6, SLC12A7, ZRANB2, UVSSA, PLAGL1, ENO1, CTSF, EIF3A, SUPV3L1, MAPK12, ZNF202, MRPS2, PIERCE1,
COMMD9, RAI14, COMTD1, QTGAL, SLC20A1, TBC1D13, MVK, SBNO2, ZAR1L, FOXD3, BRCA2, RASGEF1B, MEX3D, KLF16, PRMT1, EPB41, ETS2, POLR3A, SACK1G, D2HGDH, CRY1, TNKS2, ORAI1, SIK3, RLF,
DLG1, HNRNPA3, IER5, GADD45B, NDUFAF5, ESF1, CDCA4, AKAP1, NACC2, PHKG2, NFIC, RHNO1, FOXM1, MCCC1, DYM, JMY, CDK20, BCOR, DNMT3A, TBCEL-TECTA, TBCEL, GRHPR, E2F3, EMC2, GNL2,
NADK, SEC11C, UBE4B, DUSP23, HERC1, SLC39A14, AHCYL2, KCNJ4, SLC12A6, ADNP, NCOA2, M6PR, KLRG1, GET3, ATF4, NME1-NME2, NME1, SIRT2, NFKBIB, SLC26A11, SGSH, MICAL2, SLC22A31, EML4, RIC1,
METTL8, DCAF17, HMGN1, WDSUB1, RAD51D, RAP1GAP, POGK, CHLSN, RELB, SLC25A10, LYL1, SPRYD4, PRORP, PPP2R3C, DGLUCY, ADAMTS6, SLC31A2, AMMECR1L, STK17B, NUTM1, NOP10, TMEM80, DGKH, DEAF1, CPQ,
FOXK1, POLE3, GATA5, C9orf43, YPEL2, USP2, USP6NL, TBCA, FAM3C, SLC66A1, AKR7A2, VPS16, PCED1A, RGL1, ARPC5, HNRNPH2, RFK, IPO7, C1orf216, SREK1, DENND6A, LATS2, SKIL, HOXB4, ACAP2,
BRI3, HMGN2, UBTD1, MMS19, CXXC5, TRIM25, MRPL15, CLUH, TCEANC, TPP1, SYPL2, ST3GAL5, AP1S2, HNRNPH3, E2F6, AMZ2, ZNF239, TMEM169, PECR, GNAT2, AMPD2, INTU, NUS1, GAPDH, TSNARE1,
RFESD, STX6, FAM76B, CEP57, CYP20A1, CTBP2, ZBTB26, ATP6V0C, THUMPD2, TIMELESS, IGF1R, EXOC1, RGS9BP, PUS1, HEMK2, GTF2A1, ANKRD27, GALNT11, RRAGB, MTRNR2L8, PPA1, GPR176, GATAD1, SCN5A, FAABTP,
KLHDC2, CCNT1, CITED2, SHPK, CTNS, ISOC2, BCL6, HNRNPA2B1, CBX3, MAD2L1, NUCLEOLIN, EXOSC5, BCKDHA, SYT5, SKAP2, MAP4K1, EIF3K, ARHGEF3, MXD3, SLC68A1, HOOK2, LRFN4, ARL14EP, TXNL1, PACRGL,
KHDRBS1, SLC25A12, CYP4V2, PHF5A, ACO2, USP28, SLC25A36, PRDM15, ZNF217, TDG, LZTFL1, JADE1, CCDC61, APRT, LFNG, CD46, VTN, SARM1, HAPSTR1, ZBTB21, PAQR7, RBM15B, PDK2, TCEAL1, BMI1,
CNOT4, DUSP7, SLC25A32, DCAF13, CABLES2, C14orf132, TAF12, SPINDOC, SLC43A1, QSOX2, GUF1, ACTR3B, SNX5, MGME1, KLF15, UBE2D3, CISD2, TRUB2, FDXR, EFCAB13, COQ4, TAF4B, BHLHE40, ARHGEF10, CCNYL1,
PTCH1, CACFD1, DPF1, ZNF207, FAM76A, NUDCD3, NR1D1, GLUL, UBE2V2, TPRN, HDAC2, MPC1, XYLB, ZFTA, DOCK6, TANC2, FAM78B, TRPC4AP, GMFB, PDCD6, CCDC126, TET3, TAF8, KLF11, KANSL1,
SYDE2, PNMT, WDFY1, SOX8, LMF1, FER, UBAP2, CBARP, SLC25A46, BEX2, CDK2AP1, SLC22A4, MCCC2, TMEM147, NPM1, GLMP, SUPT16H, LIN7B, ACAD9, PER3, PHF13, DHCR7, ZBTB44, UROD, DUS3L,
KICS2, ZNRF2, PLCG1, SMAD3, DDT, UBA52, CPT2, TSN, ZNF512, STT3A, SFXN4, LAMTOR4, AP3M1, SCO2, AHI1, SEPTIN11, ZNF800, GZF1, ARMCX6, NRDC, NR6A1, MSN, HK2, SZRD1, SETD6,
RAB5A, EFHB, BCL7C, FBXW4, BCAS3, SMYD2, ACSS1, RAB22A, NFIB, GDI2, ATP6V1B2, MRPL40, HACL2, HIRA, RPIA, OSBPL1A, MAFF, SLC16A6, ARSG, EPM2A, DST, CDK5R1, BEND6, DUSP3, CUL7
